Organism: Sus scrofa
Source: Gene Ontology annotations
Aspect: cellular component
Evidence codes: IBA biological aspect of ancestor; IEA electronic annotation

Genes annotated directly (3):
- ATP6V0A2 (ATPase H+ transporting V0 subunit a2): part of, IEA
- TCIRG1 (T cell immune regulator 1, ATPase H+ transporting V0 subunit a3): part of, IEA
- ATP6V0A1 (ATPase H+ transporting V0 subunit a1): part of, IEA

Genes annotated directly: part of, IBA (5):
- A0A287A846
- A0A4X1TX98
- ATP6V0E1 (ATPase H+ transporting V0 subunit e1)
- ATP6V0E2 (ATPase H+ transporting V0 subunit e2)
- RNASEK (ribonuclease K)

GO term: vacuolar proton-transporting V-type ATPase, V0 domain
The V0 domain of a proton-transporting V-type ATPase found in the vacuolar membrane.
Identifier: GO:0000220
Synonyms: vacuolar hydrogen ion-transporting ATPase V0 domain
Parent terms: is a proton-transporting V-type ATPase, V0 domain; part of vacuolar proton-transporting V-type ATPase complex
